GOBP_STARTLE_RESPONSE
Homo sapiens, MSigDB 2026.2.Hs, GO biological process

startle response

Exact source: GO:0001964

Members (14):
- CNTNAP2 (contactin associated protein 2)
- ADORA2A (adenosine A2a receptor)
- GLRB (glycine receptor beta)
- TUBA1A (tubulin alpha 1a)
- KCNA1 (potassium voltage-gated channel subfamily A member 1)
- NPR2 (natriuretic peptide receptor 2)
- PTEN (phosphatase and tensin homolog)
- GLRA1 (glycine receptor alpha 1)
- DRD3 (dopamine receptor D3)
- CTNNA2 (catenin alpha 2)
- UCN (urocortin)
- DRD2 (dopamine receptor D2)
- BACE1 (beta-secretase 1)
- GRID2 (glutamate ionotropic receptor delta type subunit 2)
